Organism: Mus musculus
Source: miEAA, miRWalk GO mature

microRNAs (2):
- mmu-miR-223-3p
- mmu-miR-324-3p

microRNA set: GO0001821 histamine secretion
